Organism: Saccharomyces cerevisiae S288C
Source: Gene Ontology annotations
Aspect: molecular function
Evidence codes: EXP inferred from experiment; IDA direct assay

Genes annotated directly (1):
- SIC1 (cyclin-dependent protein serine/threonine kinase inhibiting protein SIC1): enables, EXP (has input CDC4) PMID:19008353; IDA (has input CDC4) PMID:19008353

GO term: SCF ubiquitin ligase complex binding
Binding to a SCF ubiquitin ligase complex.
Identifier: GO:1905761
Synonyms: CDL1 complex binding; CRL1 complex binding; Cul1-RING ubiquitin ligase complex binding; cullin-RING ligase 1 binding; SCF complex binding; Skp1/Cul1/F-box protein complex binding
Parent terms: is a protein-containing complex binding
